Organism: Homo sapiens
Source: Harmonizome dataset DGIdb Drug Targets 2026
Set type: drug
Association: protein-drug associations by data aggregation and curation
Measurement: association by data aggregation

Genes (7):
- KDM5D (lysine demethylase 5D)
- ATR (ATR checkpoint kinase)
- ATM (ATM serine/threonine kinase)
- CHEK1 (checkpoint kinase 1)
- MTOR (mechanistic target of rapamycin kinase)
- PIK3CG (phosphatidylinositol-4,5-bisphosphate 3-kinase catalytic subunit gamma)
- IDH1 (isocitrate dehydrogenase (NADP(+)) 1)

Set: BERZOSERTIB
Link: https://dgidb.org/results?searchType=drug&searchTerms=BERZOSERTIB
